Delta14-sterol reductase activity
Aspergillus nidulans FGSC A4, Gene Ontology annotations

Catalysis of the reaction: NADP+ + 4,4-dimethyl-5-alpha-cholesta-8,24-dien-3-beta-ol = NADPH + H+ + 4,4-dimethyl-5-alpha-cholesta-8,14,24-trien-3-beta-ol.

Identifier: GO:0050613
Synonyms: C-14 sterol reductase activity; D14-sterol reductase activity; sterol C-14 reductase activity
Parent terms: is a oxidoreductase activity, acting on the CH-CH group of donors, NAD or NADP as acceptor
Aspect: molecular function
Evidence codes: IBA biological aspect of ancestor; IEA electronic annotation

Genes annotated directly (2):
- ANIA_02404 (DUF1295 domain protein): enables, IBA
- erg24B (c-14 sterol reductase): enables, IBA; IEA
